neuropeptide hormone activity
Gallus gallus, Gene Ontology annotations

The action characteristic of a neuropeptide hormone, any peptide hormone that acts in the central nervous system. A neuropeptide is any of several types of molecules found in brain tissue, composed of short chains of amino acids; they include endorphins, enkephalins, vasopressin, and others. They are often localized in axon terminals at synapses and are classified as putative neurotransmitters, although some are also hormones.

Identifier: GO:0005184
Synonyms: neurohormone
Parent terms: is a hormone activity; is a neuropeptide activity
Child terms with annotated genes: neurohypophyseal hormone activity (2)
Aspect: molecular function
Evidence codes: IBA biological aspect of ancestor; IEA electronic annotation; ISS sequence or structural similarity

Genes annotated directly (7):
- ADCYAP1 (adenylate cyclase activating polypeptide 1): enables, IEA; IBA; ISS
- CCK (cholecystokinin): enables, IEA; IBA
- GAL (galanin and GMAP prepropeptide): enables, IBA; IEA
- GRP (gastrin releasing peptide): enables, IBA; IEA
- LOC121111891 (orexigenic neuropeptide QRFP-like): enables, IBA; IEA
- SPX (spexin hormone): enables, IEA; IBA
- VIP (vasoactive intestinal peptide): enables, IEA; ISS; IBA

Genes annotated directly: enables, IBA (8):
- HCRT (hypocretin neuropeptide precursor)
- NPY (neuropeptide Y)
- AGRP (agouti related neuropeptide)
- ASIP (agouti signaling protein)
- NMB (neuromedin B)
- PYY (pancreatic polypeptide)
- AVP (arginine vasopressin)
- OXT (oxytocin/neurophysin I prepropeptide)

Genes annotated directly: enables, IEA (6):
A0A8V0X8E4, CARTPT, GHRH, LOC100859819, NPFF, NTS
